Relations of Homo sapiens BTBD17 in curated interaction databases, through Pathway Commons

BTBD17 interacts with PRDM16 (BioGRID) [PMID 33961781].